negative regulation of lipid transport (GO:0032369)
Homo sapiens, miEAA, GO Annotations indirect mature

microRNAs (94):
hsa-let-7a-5p, hsa-let-7c-5p, hsa-miR-1178-5p, hsa-miR-124-3p, hsa-miR-1249-5p, hsa-miR-1273h-5p, hsa-miR-1292-3p, hsa-miR-1321, hsa-miR-1343-5p, hsa-miR-136-5p, hsa-miR-142-3p, hsa-miR-149-3p, hsa-miR-155-5p, hsa-miR-17-3p, hsa-miR-192-5p, hsa-miR-194-3p, hsa-miR-196a-5p, hsa-miR-204-5p, hsa-miR-206, hsa-miR-215-5p, hsa-miR-218-5p, hsa-miR-24-3p, hsa-miR-27a-5p, hsa-miR-30a-5p, hsa-miR-30b-3p,
hsa-miR-30c-1-3p, hsa-miR-30c-2-3p, hsa-miR-30c-5p, hsa-miR-3122, hsa-miR-3150a-3p, hsa-miR-3175, hsa-miR-32-5p, hsa-miR-3202, hsa-miR-320a-3p, hsa-miR-320e, hsa-miR-338-3p, hsa-miR-34a-5p, hsa-miR-34c-5p, hsa-miR-3616-3p, hsa-miR-3689a-3p, hsa-miR-3689b-3p, hsa-miR-3689c, hsa-miR-378g, hsa-miR-383-3p, hsa-miR-3913-5p, hsa-miR-4284, hsa-miR-4436b-3p, hsa-miR-449a, hsa-miR-449b-5p, hsa-miR-450a-1-3p,
hsa-miR-4510, hsa-miR-4632-5p, hsa-miR-4667-5p, hsa-miR-4697-3p, hsa-miR-4700-5p, hsa-miR-4728-5p, hsa-miR-4731-5p, hsa-miR-4739, hsa-miR-4747-5p, hsa-miR-4756-5p, hsa-miR-486-3p, hsa-miR-5196-5p, hsa-miR-548c-3p, hsa-miR-5693, hsa-miR-6089, hsa-miR-6127, hsa-miR-6129, hsa-miR-613, hsa-miR-6130, hsa-miR-6133, hsa-miR-6134, hsa-miR-615-3p, hsa-miR-6513-5p, hsa-miR-6735-5p, hsa-miR-6763-5p,
hsa-miR-6779-5p, hsa-miR-6780a-5p, hsa-miR-6785-5p, hsa-miR-6788-5p, hsa-miR-6797-5p, hsa-miR-6799-5p, hsa-miR-6825-5p, hsa-miR-6879-5p, hsa-miR-6883-5p, hsa-miR-7-5p, hsa-miR-7106-5p, hsa-miR-7843-5p, hsa-miR-7854-3p, hsa-miR-7977, hsa-miR-8089, hsa-miR-887-5p, hsa-miR-92b-3p, hsa-miR-939-5p, hsa-miR-98-5p
